Organism: Canis lupus familiaris
Source: Gene Ontology annotations
Aspect: biological process
Evidence codes: IEA electronic annotation

Genes annotated directly (2):
- ENPP7 (ectonucleotide pyrophosphatase/phosphodiesterase 7): involved in, IEA
- PRKCD (protein kinase C delta): involved in, IEA

GO term: positive regulation of sphingomyelin catabolic process
Any process that activates or increases the frequency, rate or extent of sphingomyelin catabolic process.
Identifier: GO:2000755
Synonyms: positive regulation of sphingomyelin breakdown; positive regulation of sphingomyelin catabolism; positive regulation of sphingomyelin degradation
Parent terms: is a positive regulation of phospholipid catabolic process; is a regulation of sphingomyelin catabolic process
Regulates: positively regulates sphingomyelin catabolic process
